Organism: Homo sapiens
Source: Enrichr library Jensen COMPARTMENTS
Set type: proteins located in a subcellular compartment
Resource: http://compartments.jensenlab.org/

Genes (1079):
AATF, ABCB1, ABCC1, ABCG2, ABL1, ACAN, ACE, ACHE, ACTB, ADCYAP1, ADIPOQ, ADM, AFP, AGTR1, AGTR2, AICDA, AIF1, AIFM1, AK5, AKR1B1, AKT1, AKT2, AKT3, ALB, ALDH1A1,
ALDH2, ALK, ALOX12, ALOX15, ALOX5, AMACR, AMBRA1, AMER1, ANG, ANGPT1, ANGPT2, ANPEP, ANXA1, ANXA5, APAF1, APEX1, APOE, APOL1, APOL6, APP, AR, ARHGEF1, ARL11, ARTN, ASB13,
ATF3, ATF4, ATF5, ATF6, ATG12, ATG14, ATG3, ATG5, ATG7, ATIC, ATM, ATP2C1, AURKA, AVEN, AXL, B2M, B3GAT1, BAALC, BACH2, BAD, BAG1, BAG3, BAG4, BAK1, BANF1,
BAX, BBC3, BCAP31, BCAR3, BCL10, BCL11A, BCL2, BCL2A1, BCL2L1, BCL2L10, BCL2L11, BCL2L12, BCL2L13, BCL2L14, BCL2L15, BCL2L2, BCL2L2-PABPN1, BCL3, BCL6, BCLAF1, BCR, BDNF, BECN1, BFAR, BGLAP,
BID, BIK, BIRC2, BIRC3, BIRC5, BIRC6, BIRC7, BLID, BLNK, BMF, BMI1, BMP15, BMP2, BMP4, BMP7, BMX, BNIP1, BNIP2, BNIP3, BNIP3L, BNIPL, BOK, BOK-AS1, BRCA1, BRCA2,
BTK, C19orf48P, C3W5P5, CA9, CALB1, CALB2, CALCA, CALD1, CALM1, CALM2, CALM3, CALR, CANX, CARD10, CARD11, CASP1, CASP10, CASP12, CASP14, CASP2, CASP3, CASP4, CASP5, CASP6, CASP7,
CASP8, CASP9, CASR, CAT, CAV1, CCDC22, CCL2, CCL5, CCN2, CCNA1, CCNA2, CCNB1, CCNB2, CCND1, CCND2, CCND3, CCNE1, CCNE2, CCNG1, CCNI, CCR2, CCR5, CCR7, CD19, CD2,
CD22, CD27, CD274, CD33, CD34, CD37, CD38, CD4, CD40, CD40LG, CD44, CD48, CD5, CD52, CD68, CD69, CD7, CD70, CD74, CD79A, CD79B, CD80, CD83, CD86, CD8A,
CD99, CDC25A, CDC25B, CDC25C, CDC42, CDH1, CDH17, CDH2, CDK1, CDK11A, CDK2, CDK4, CDK5, CDK6, CDK7, CDKN1A, CDKN1B, CDKN1C, CDKN2A, CDKN2B, CDKN2C, CDX2, CEACAM5, CEBPA, CFLAR,
CHEK1, CHEK2, CHGA, CHL1, CHRNA4, CHUK, CIAPIN1, CIDEB, CISD2, CISH, CLDN5, CLIC4, CLU, CNR1, CNTF, CNTN5, COA8, COL18A1, CR1, CR2, CRADD, CREB1, CREBBP, CSF1, CSF1R,
CSF2, CSF3, CTH, CTLA4, CTNNB1, CTRL, CTSB, CTSD, CTSL, CTSS, CUL3, CXCL1, CXCL10, CXCL12, CXCL13, CXCL8, CXCR1, CXCR2, CXCR3, CXCR4, CXCR5, CYCS, CYP19A1, CYP1A1, CYP1B1,
CYP2E1, DAD1, DAP, DAPK1, DAXX, DDIT3, DDX41, DDX53, DFFA, DFFB, DHFR, DIABLO, DKK1, DKK3, DLEC1, DLEU7, DNAJB7, DNM1L, DNMT1, DNMT3A, DNMT3B, DNTT, DPYD, DRAM1, DUSP1,
E2F1, E2F2, E2F3, E2F4, EDA, EDN1, EDNRB, EGF, EGFR, EGLN3, EGR1, EIF2AK3, EIF2S1, EIF3A, EIF4E, EIF4EBP1, ELANE, ELAVL1, ENDOG, ENG, ENO2, EOMES, EP300, EPCAM, EPO,
EPOR, ERBB2, ERBB3, ERBB4, ERCC1, ERN1, ESR1, ESR2, ESS2, ETS1, EWSR1, EZH2, F2, FADD, FAIM, FAIM2, FAS, FASLG, FASN, FBXO10, FBXW7, FCGR2B, FCGR3A, FCGR3B, FCRL4,
FGF13, FGF2, FGF7, FGFR1, FGFR2, FGFR3, FHIT, FIS1, FKBP5, FKBP8, FLT1, FLT3, FLT3LG, FLT4, FN1, FOS, FOXM1, FOXO1, FOXO3, FOXO4, FOXP1, FOXP3, FSCN1, FSCN3, FUT4,
FYN, GABARAPL1, GADD45A, GADD45B, GADD45G, GAP43, GAPDH, GAST, GATA3, GATA4, GBA1, GCG, GCLC, GCSAM, GDF15, GDF9, GDNF, GFAP, GFI1, GHDC, GHRL, GHSR, GIP, GJA1, GKN2,
GLI1, GLI2, GLO1, GLP1R, GNRH1, GPER1, GPR15, GPR65, GPX1, GRAMD4, GRIN2A, GRIN2B, GRP, GSK3B, GSR, GSTP1, GYPB, GZMA, GZMB, H2AX, HAVCR1, HAX1, HBA1, HDAC1, HDAC2,
HGF, HIF1A, HIF1A-AS1, HIPK2, HMGA2, HMGB1, HMGCR, HMGN5, HMOX1, HMX1, HNF4A, HNRNPD, HNRNPLL, HOXB8, HPGD, HPGDS, HRAS, HRK, HSA-LET-7A-5P, HSA-LET-7B-5P, HSA-LET-7C-5P, HSA-LET-7G-5P, HSA-MIR-101-3P, HSA-MIR-1252-5P, HSA-MIR-125A-5P,
HSA-MIR-125B-5P, HSA-MIR-1288-3P, HSA-MIR-1307-3P, HSA-MIR-130A-3P, HSA-MIR-134-5P, HSA-MIR-135A-5P, HSA-MIR-138-5P, HSA-MIR-139-5P, HSA-MIR-142-5P, HSA-MIR-143-3P, HSA-MIR-145-5P, HSA-MIR-146B-5P, HSA-MIR-148A-3P, HSA-MIR-150-5P, HSA-MIR-153-3P, HSA-MIR-155-5P, HSA-MIR-15A-3P, HSA-MIR-15A-5P, HSA-MIR-15B-5P, HSA-MIR-16-5P, HSA-MIR-17-5P, HSA-MIR-181A-5P, HSA-MIR-181B-5P, HSA-MIR-181D-5P, HSA-MIR-1915-3P,
HSA-MIR-192-5P, HSA-MIR-193B-3P, HSA-MIR-195-5P, HSA-MIR-19A-3P, HSA-MIR-204-5P, HSA-MIR-205-5P, HSA-MIR-20A-5P, HSA-MIR-210-3P, HSA-MIR-221-3P, HSA-MIR-222-3P, HSA-MIR-23A-3P, HSA-MIR-24-3P, HSA-MIR-26A-5P, HSA-MIR-27A-3P, HSA-MIR-29A-3P, HSA-MIR-29B-3P, HSA-MIR-29C-3P, HSA-MIR-30A-5P, HSA-MIR-30B-5P, HSA-MIR-31-3P, HSA-MIR-34A-5P, HSA-MIR-34C-5P, HSA-MIR-363-3P, HSA-MIR-455-3P, HSA-MIR-497-5P,
HSA-MIR-503-5P, HSA-MIR-516A-5P, HSA-MIR-548C-5P, HSA-MIR-660-5P, HSA-MIR-744-5P, HSA-MIR-92A-3P, HSA-MIR-98-5P, HSD3B1, HSP90AA1, HSP90AB1, HSP90B1, HSPA12B, HSPA1A, HSPA4, HSPA5, HSPA8, HSPB1, HSPB2-C11orf52, HSPB3, HTRA2, HTT, HUWE1, HYLS1, ICAM1, ID1,
ID2, ID3, IFNA1, IFNA2, IFNB1, IFNG, IFT43, IGF1, IGF1R, IGF2, IGF2R, IGFBP3, IGFBP5, IGLL5, IHH, IKBKB, IKBKG, IKZF3, IL10, IL10RA, IL11, IL13, IL15, IL15RA, IL17A,
IL18, IL1A, IL1B, IL2, IL21, IL22, IL22RA1, IL24, IL2RA, IL2RB, IL2RG, IL3, IL32, IL4, IL5, IL6, IL6R, IL7, IL7R, IL9, ILK, INCA1, ING4, INS, IRF1,
IRF3, IRF4, IRS1, IRS2, ITGA4, ITGAE, ITGAM, ITGAX, ITGB1, ITPR1, ITPR3, IVL, JAG1, JAK1, JAK2, JAK3, JUN, JUND, KDR, KDSR, KEAP1, KHDC1, KIT, KITLG, KLF10,
KLF4, KLF6, KLK3, KLRG1, KMT2A, KRAS, KRT14, KRT17, KRT18, KRT19, KRT20, KRT5, KRT7, KRT8, LAMP2, LBX1-AS1, LCK, LCN2, LDB3, LEP, LEPR, LGALS3, LMO2, LOX, LRIG1,
LTBR, LYAR, LYN, MAF, MALT1, MAOA, MAOB, MAP1A, MAP1LC3A, MAP1LC3B, MAP2K1, MAP2K3, MAP2K4, MAP2K5, MAP2K7, MAP3K1, MAP3K5, MAP4K4, MAPK1, MAPK10, MAPK11, MAPK14, MAPK3, MAPK7, MAPK8,
MAPK8IP1, MAPK9, MAU2, MCAM, MCL1, MDK, MDM2, MDM4, MEOX2, MET, MFN1, MFN2, MGMT, MIF, MIR133B, MIR17HG, MIR184, MIR1912, MIR206, MIR326, MIR375, MIR421, MIR429, MIR4435-2HG, MIR449A,
MIR567, MIR650, MIR7-3HG, MITF, MKI67, MLANA, MLH1, MME, MMP1, MMP13, MMP2, MMP3, MMP7, MMP9, MNDA, MOAP1, MOB3B, MPO, MRPL41, MSH2, MSLN, MT1E, MTCH2, MTDH, MTOR,
MTRNR2L4, MUC1, MUC2, MUC5AC, MUC6, MVP, MX1, MYB, MYBL2, MYC, MYCL, MYCN, MYD88, MYOD1, NAB2, NAIP, NANOG, NCAM1, NCOA3, NDRG2, NES, NFE2L2, NFKB1, NFKB2, NFKBIA,
NGF, NGFR, NIT1, NKX2-1, NKX3-1, NME1, NME2, NOL3, NOS1, NOS2, NOS3, NOTCH1, NOTCH4, NOX4, NPM1, NPPA, NQO1, NR3C1, NR3C2, NR4A1, NR4A2, NRAS, NRBP2, NRP1, NSD2,
NTF3, NTRK1, NTRK2, NTRK3, NUCLEOLIN, OCLN, ODC1, OGG1, OLR1, OSCP1, PAK1, PARP1, PAWR, PAX2, PAX5, PAX8, PCSK1, PCSK9, PDCD4, PDCD5, PDE5A, PDGFB, PDGFRA, PDLIM7, PEBP1,
PGF, PGR, PHB1, PHB2, PI3, PI4K2A, PIAS3, PIGF, PIK3C3, PIK3CA, PIK3R1, PIM2, PIM3, PINK1, PLAUR, PLCG1, PLK1, PMAIP1, PNMA1, PODN, POLM, POLR1H, POU2AF1, POU4F1, POU4F2,
POU5F1, PPARA, PPARG, PPID, PPIF, PPIG, PPP1CA, PPP1R13B, PPP1R13L, PPP1R15A, PRDM1, PRDX5, PRKCA, PRKCE, PRKDC, PRL, PRNP, PROM1, PRSS38, PSEN1, PSEN2, PSMA7, PTCH1, PTCRA, PTEN,
PTGER4, PTGS2, PTH1R, PTHLH, PTK2, PTPA, PTPN13, PTPRC, PTRH2, PTS, PVT1, PYCARD, RAD9A, RAF1, RAG1, RAG2, RALGAPB, RARA, RARB, RARS1, RASD1, RASSF1, RB1, RBFOX3, RBL2,
RBM3, RBMS1, RDH11, RECK, REG4, REL, RELA, RELB, REM1, REN, RET, RFXANK, RGN, RHAG, RHOA, ROCK1, RPS13, RPS6KA1, RPS6KA2, RPS6KA3, RPS6KB1, RRAD, RRAS, RRM1, RTL10,
RUFY3, RUNX1, RUNX2, RUNX3, S100A4, S100A8, S100B, SAT1, SATB1, SCGB3A1, SCN4A, SDC1, SELE, SELENOI, SELENOW, SELL, SELP, SERPINA9, SERPINB5, SERPINB9, SERPINE1, SFN, SFRP1, SGCB, SHH,
SIRT1, SIRT3, SIVA1, SKP2, SLC13A2, SLC13A5, SLC25A26, SLC25A5, SLC25A6, SLC2A1, SLC2A2, SLC35B2, SLC6A7, SLC9A1, SMAD2, SMAD3, SMAD4, SMPD2, SMUG1, SNAI1, SNAI2, SNCA, SOCS1, SOCS3, SOD1,
SOD2, SOX2, SOX9, SPHK1, SPHK2, SPI1, SPICE1, SPN, SPP1, SQSTM1, SRC, SS18, SST, SSTR2, SSX1, SSX2B, SSX4, SSX4B, STAT1, STAT3, STAT5A, STAT5B, STAT6, STK11, STMN1,
SUFU, SYK, SYP, TAF9, TAL1, TBX21, TCF3, TCF4, TCFL5, TCHH, TCHP, TCL1A, TECR, TEK, TEP1, TERT, TET2, TEX30, TFAM, TFRC, TG, TGFB1, TGFB2, TGFBR2, TGM2,
TH, THBS1, THPO, THY1, TIA1, TIMP1, TIMP2, TIMP3, TIPARP, TLE1, TLR2, TLR3, TLR4, TLR7, TLR8, TLR9, TMBIM6, TNF, TNFAIP3, TNFRSF10A, TNFRSF10B, TNFRSF10C, TNFRSF10D, TNFRSF11B, TNFRSF13B,
TNFRSF13C, TNFRSF14, TNFRSF17, TNFRSF1A, TNFRSF1B, TNFRSF21, TNFRSF25, TNFRSF4, TNFRSF6B, TNFRSF8, TNFRSF9, TNFSF10, TNFSF11, TNFSF13B, TNS1, TOP1, TOP2A, TOP2B, TP53, TP53AIP1, TP53BP2, TP53I3, TP53INP1, TP73, TPT1,
TRADD, TRAF1, TRAF2, TRAF3, TRAF4, TRAF6, TSC2, TSPO, TUBB3, TWIST1, TXN, TXNIP, TXNL1, TXNRD1, TYMP, TYMS, UBE2D1, UCHL1, UCP2, UGCG, ULK1, URGCP, USP9X, UVRAG, VAV1,
VCAM1, VDAC1, VDAC2, VDR, VEGFA, VEGFC, VEGFD, VMP1, VWF, WDTC1, WEE1, WNT3A, WNT5A, WT1, WWOX, XAF1, XBP1, XIAP, XK, XRCC1, XRCC5, XRCC6, YWHAZ, ZAP70, ZC3H12D,
ZEB1, ZKSCAN1, ZNF280A, ZNF689

Gene set: BCL-2 complex
